Organism: Sus scrofa
Source: Gene Ontology annotations
Aspect: biological process
Evidence codes: IEA electronic annotation

Genes annotated directly: involved in, IEA (4):
- ERBB2 (erb-b2 receptor tyrosine kinase 2)
- ERBB4 (erb-b2 receptor tyrosine kinase 4)
- EREG (epiregulin)
- HBEGF (heparin binding EGF like growth factor)

GO term: ERBB2-ERBB4 signaling pathway
The series of molecular signals initiated by binding of a ligand to a ERBB4 receptor on the surface of a cell, followed by transmission of the signal by a heterodimeric complex of ERBB2 and ERBB4. ERBB2, which does not bind any known ligand, is activated through formation of a heterodimer with another ligand-activated ERBB family member such as ERBB4.
Identifier: GO:0038135
Synonyms: ERBB2-ERBB4 signalling pathway; HER2-HER4 signaling pathway
Parent terms: is a ERBB2 signaling pathway; is a ERBB4 signaling pathway
